# L-valine catabolic process

Organism: Saccharomyces cerevisiae S288C
Source: Gene Ontology annotations
Aspect: biological process
Evidence codes: IBA biological aspect of ancestor; IMP mutant phenotype; RCA reviewed computational analysis

The chemical reactions and pathways resulting in the breakdown of L-valine.

Genes annotated directly (4):
- BAT1 (branched-chain-amino-acid transaminase BAT1): involved in, IBA; RCA
- EHD3 (mitochondrial 37S ribosomal protein mS47 EHD3): involved in, IBA
- BAT2 (branched-chain-amino-acid transaminase BAT2): involved in, IBA; RCA
- LPD1 (dihydrolipoyl dehydrogenase): involved in, IMP PMID:1479341

Genes annotated directly: involved in, RCA (9):
ADH1, ADH2, ADH3, ADH4, ADH5, PDC1, PDC5, PDC6, SFA1

Identifier: GO:0006574
Synonyms: valine breakdown; valine catabolism; valine degradation
Parent terms: is a branched-chain amino acid catabolic process; is a proteinogenic amino acid catabolic process
